GO Biological Process Annotations
Organism: Homo sapiens
Source: Harmonizome
curated annotations of genes with biological processes

regulation of production of mirnas involved in gene silencing by mirna: BCDIN3D
negative regulation of mesodermal cell fate specification: DKK1, MESP1, SFRP2, SOX17
  Any process that stops, prevents, or reduces the frequency, rate or extent of mesoderm cell fate specification. (Gene Ontology, GO_0042662)
norepinephrine-epinephrine vasoconstriction involved in regulation of systemic arterial blood pressure: ADRA1A, ADRA1D, DRD5
  A process that results in a decrease in the diameter of an artery during the norepinephrine-epinephrine response to decreased blood pressure. (Gene Ontology, GO_0001994)
detection of chemical stimulus involved in sensory perception of pain: ASIC3, TRPA1
  The series of events involved in the perception of pain in which a chemical stimulus is received and converted into a molecular signal. (Gene Ontology, GO_0050968)
smooth muscle contraction involved in micturition: CACNA1C, KCNMA1, TACR1
  The process leading to shortening and/or development of tension in the urinary bladder smooth muscle tissue involved in the expulsion urine from the body. (Gene Ontology, GO_0060083)
regulation of cortisol biosynthetic process: BMP2, BMP5, DKK3, REST, WNT4
  Any process that modulates the frequency, rate or extent of cortisol biosynthetic process. (Gene Ontology, GO_2000064)
regulation of thyroid hormone mediated signaling pathway: GPHB5, PRCP, THRA
  Any process that modulates the frequency, rate or extent of a thyroid hormone mediated signaling pathway. (Gene Ontology, GO_0002155)
negative regulation of kidney smooth muscle cell differentiation: SHH
  Any process that stops, prevents or reduces the frequency, rate or extent of kidney smooth muscle cell differentiation. (Gene Ontology, GO_2000357)
positive regulation of mesenchymal stem cell proliferation: LTBP3
  Any process that activates or increases the frequency, rate or extent of mesenchymal stem cell proliferation. (Gene Ontology, GO_1902462)
regulation of generation of l-type calcium current: CAMK2D, NOS1, NOS1AP, NPPA
  Any process that modulates the frequency, rate or extent of generation of L-type calcium current. (Gene Ontology, GO_1902514)
negative regulation of nucleotide-binding oligomerization domain containing signaling pathway: TNFAIP3
  Any process that stops, prevents, or reduces the frequency, rate, or extent of the nucleotide-binding oligomerization domain containing (NOD) pathway. (Gene Ontology, GO_0070425)
epithelial cell maturation involved in salivary gland development: XBP1
  The developmental process, independent of morphogenetic (shape) change, that is required for an epithelial cell of the salivary gland to attain its fully functional state. (Gene Ontology, GO_0060691)
tirap-dependent toll-like receptor 4 signaling pathway: TIRAP
  Any series of molecular signals generated as a consequence of binding to a toll-like receptor 4 where the TIRAP/MAL adaptor mediates transduction of the signal. Toll-like 4 receptors are pattern recognition receptors that bind bacterial lipopolysaccharide (LPS) to initiate an innate immune response. (Gene Ontology, GO_0035665)
phospholipase c-activating g-protein coupled glutamate receptor signaling pathway: GRM5, HOMER1
  The series of molecular signals generated as a consequence of a G-protein coupled glutamate receptor binding to its physiological ligand, where the pathway proceeds with activation of phospholipase C (PLC) and a subsequent release of inositol trisphosphate (IP3) and diacylglycerol (DAG). (Gene Ontology, GO_0007206)
positive regulation of adenosine receptor signaling pathway: ACP3, CNTN2
  Any process that activates or increases the frequency, rate or extent of the adenosine receptor signaling pathway. The adenosine receptor pathway is the series of molecular signals generated as a consequence of an adenosine receptor binding to one of its physiological ligands. (Gene Ontology, GO_0060168)
canonical wnt signaling pathway involved in positive regulation of endothelial cell migration: PLPP3
  The series of molecular signals initiated by binding of a Wnt protein to a frizzled family receptor on the surface of the target cell, followed by propagation of the signal via beta-catenin, and ending with a change in transcription of target genes involved in the positive regulation of endothelial cell migration. (Gene Ontology, GO_0044328)
assembly of actomyosin apparatus involved in cytokinesis: RACGAP1
  The assembly and arrangement of an apparatus composed of actin, myosin, and associated proteins that will function in cytokinesis. (Gene Ontology, GO_0000912)
initiation of primordial ovarian follicle growth: FOXO3
  Increase in size of primordial follicles including proliferation and shape changes of granulosa and/or theca cells until oocyte is surrounded by one layer of cuboidal shaped granulosa cells (primary follicle). (Gene Ontology, GO_0001544)
regulation of atp:adp antiporter activity: RIPK1
  Any process that modulates the activity of an ATP:ADP antiporter. (Gene Ontology, GO_0070926)
type b pancreatic cell apoptotic process: CAPN10, RYR2
  Any apoptotic process in a type B pancreatic cell, a cell located towards center of the islets of Langerhans that secretes insulin. (Gene Ontology, GO_0097050)
peroxisome proliferator activated receptor signaling pathway: ACTN4, ALOXE3, MED1, PDK3, PPARG, RXRA
  The series of molecular signals initiated by binding of a ligand to any of the peroxisome proliferator activated receptors (alpha, beta or gamma) in the nuclear membrane, and ending with the initiation or termination of the transcription of target genes. (Gene Ontology, GO_0035357)
positive regulation of antigen processing and presentation of peptide antigen via mhc class i: ABCB5, TAP2
  Any process that activates or increases the frequency, rate, or extent of antigen processing and presentation of peptide antigen via MHC class I. (Gene Ontology, GO_0002591)
positive regulation of protein import into mitochondrial outer membrane: PDCD5
  Any process that activates or increases the frequency, rate or extent of protein import into mitochondrial outer membrane. (Gene Ontology, GO_1903638)
positive regulation of rho guanyl-nucleotide exchange factor activity: EPHA4
  Any process that activates or increases the frequency, rate or extent of Rho guanyl-nucleotide exchange factor activity. (Gene Ontology, GO_2001108)
actin filament network formation: COBL, FHOD3
  The assembly of a network of actin filaments; actin filaments on different axes and with differing orientations are crosslinked together to form a mesh of filaments. (Gene Ontology, GO_0051639)
transcription, rna-templated: POLR2A, TERT
  The cellular synthesis of RNA on a template of RNA. (Gene Ontology, GO_0001172)
regulation of interleukin-6-mediated signaling pathway: GFI1, PTPN2
  Any process that modulates the rate, frequency or extent of the series of molecular events generated as a consequence of interleukin-6-mediated binding to a cell surface receptor. (Gene Ontology, GO_0070103)
protein localization to cell cortex: NUBP1
  A process in which a protein is transported to, or maintained in, the cell cortex. (Gene Ontology, GO_0072697)
negative regulation of cytokine secretion involved in immune response: ANGPT1, APOA1, APOA2, IL10, LILRB1, TNF
  Any process that stops, prevents, or reduces the frequency, rate, or extent of cytokine secretion contributing to an immune response. (Gene Ontology, GO_0002740)
positive regulation of protein deubiquitination: SART3, VCP
  Any process that activates or increases the frequency, rate or extent of protein deubiquitination. (Gene Ontology, GO_1903003)
